Arteriosclerosis (part 1 of 2)
Homo sapiens, Harmonizome dataset DISEASES Text-mining Gene-Disease Association Evidence Scores 2025

An artery disease that is characterized by a thickening and hardening of arterial walls in the arteries. (Human Disease Ontology, DOID_2349)

Set type: disease
Association: gene-disease associations from automated text-mining of biomedical literature
Measurement: association by text-mining

Genes (4217):
APOE LDLR APOB IL6 CRP VCAM1 IL1B TNF INS APOA1 ICAM1 AGT ABCA1 CCL2 SCARB1 NOS3 ADIPOQ SELE CD36 SCARB2 ABCG1 PCSK9 PPARG REN ALB
ACE TLR4 OLR1 CETP EDN1 HMGCR IL10 TGFB1 AKT1 SELP LEP MMP9 SERPINE1 IFNG PON1 IL1A CXCL8 IL18 VWF PPARA ELN LPA LPL NLRP3 CD68
NFKB1 CD4 HMOX1 SIRT1 CASP1 F3 PIK3CG GAPDH PIK3CB PIK3CD RETNLB ACTB RETN APOC3 PECAM1 PLA2G7 IL17A PIK3CA CYBB PLG XPR1 IL4 CCR2 MPO TLR2
PTGS2 CASP3 MTOR FN1 JUN NOX4 PXDN NPPB PLAT PXDNL MAPK3 CDH5 GPX3 SREBF1 MMP2 GPX7 GPX2 GPX6 GPX8 GPX5 XDH SREBF2 HIF1A CCL5 STAT3
CD40LG TAGLN SPP1 ITGAM GPT AGTR1 IGF1 CD8A NFKBIA LCAT MYH14 LIPC FABP4 NOX1 APOA2 PPARGC1A BCL2 MYD88 GCG TP53 NFE2L2 KLF2 ABCG5 CYP7A1 PPARD
KNG1 AGER CST3 THBD CX3CR1 KL CD40 PTPRC INSR IL13 IL2 FGF2 KDR NCF1 SLC2A4 ABCG8 DPP4 LGALS3 NR1H4 RHOA TNFRSF11B CSF2 CXCL12 HMGB1 FCGR3B
SRC MMP3 MRC1 CYBA PLTP IRS1 TIMP1 MGP FCGR3A NAMPT MYH11 CYCS CTSS AHSG MYOCD CD163 SLC5A2 CAV1 ANGPTL3 CX3CL1 FGF23 PIK3C3 NPC1L1 CCL3 LOX
CXCL1 CXCL10 APOC2 KLF4 CCR5 ARG1 EGF GLP1R BAX RUNX2 LIPG ITGA2B CTNNB1 MMP1 PF4 ANXA5 TXN PTH ITGAX NOS2 FOXO1 CXCR4 FOXP3 APP KEAP1
MAPK8 NR1H3 APOA5 GSDMD DUOX1 UCP1 HSPD1 CD34 FGF21 ESR1 P2RY12 CSF1 NPPA MTHFR MMP12 TNNI3 ACE2 BGLAP CCN2 PTX3 STAT1 FOS TNNT2 CALM3 FGF7
TNFSF11 FGF5 SOD2 FGF18 FGF17 MTTP TEK PRKACA FGF16 FGF6 FGF9 FGF22 SELPLG PRKACG PRKACB SIRT3 FGF20 FGF4 GSK3B LRP1 IKBKB ADIPOR1 JAK2 FGF10 FGF3
NOX5 CD86 ITGB2 FGF8 FOXO3 IL33 IL5 SMAD3 CCL4 TRAF6 DNAH8 CREB1 TNFRSF1A APLN CKM SMAD2 CCK ALOX5 CKB CKMT2 SOAT1 TLR9 CKMT1B PLA2G2A F2R
NOS1 CALML3 CALML6 CALML4 CALML5 CDKN2A BECN1 F2 ALOX15 IL1R1 AIM2 CD44 ADIPOR2 GLB1 DUOX2 ITLN1 BMP2 MSR1 GDF15 THBS1 APOM LIPA FMO3 UCP2 APOC1
LCN2 RELA EPO GSR LIPE ARG2 BDNF HSPA5 TXNIP SELL CADM1 F7 HP HSPA4 GHRL ANGPTL4 ELANE ADAM17 VLDLR NCF2 CTSB SCD PLA2G10 HDAC9 CXCR2
GP1BA CASP9 ACTA2 EGR1 APOA4 PTGS1 HSP90AA1 CBS C3 RARRES2 TLR3 MIF ATF6 LEPR TET2 PCNA PTEN IFNB1 NQO1 AHR MMP8 SORT1 CTH TFPI CSF3
ERN1 TIMP2 CLU SAA1 DDAH2 ATG5 NR3C2 SOCS3 PON3 EGFR EIF2AK3 DDAH1 IRAK1 MGAM BGN SIRT6 IFNA1 CCR7 HSP90AB1 ENG APOH MYC EDNRA CD80 ADAMTS7
PNPLA2 SI SRF CCND1 CNN1 PON2 GP6 SERPINC1 IL22 MERTK CTSG CASP8 VTN XBP1 NLRP1 CXCL16 PLAU FNDC5 PPBP MAPK14 LDLRAP1 ANGPT1 SAA2 PLIN2 RBP4
TJP1 NLRC4 FASN OCLN GOT2 CMA1 FLT1 PDGFRB DDIT3 MMP13 ANGPT2 GJA1 H3-4 H3C13 H3-5 H3C12 CD47 MB AKR1B1 NR4A1 SMTN ITGB3 BCL2L1 GPBAR1 STUB1
NR1I2 H3-3B TLR7 SOD3 SHBG GJA4 ESR2 CYP27A1 PYCARD RPS6KB1 PDGFB S100A12 IRS2 CSF1R PRKG1 CPT1A PLIN1 COL1A1 GPT2 GPX4 PADI4 TREM2 CCL11 SYK MAPK1
CD28 CXCL2 PPIG UTS2 DNMT1 CDC42 HSPB3 IRF3 PF4V1 LPXN TLR1 CHUK ATG7 NPY FBN1 EPHX2 BMP4 PGF MAPK7 ADAM10 MMP7 POMC TLR6 PDE5A STAT6
FPR2 SERPINA1 PNLIP CDKN2B MAF ALOX5AP MMP14 REL IL1RN CCR1 EDNRB NGF SERPINA12 FFAR2 SNCA DNMT3A SOD1 SLC2A1 LTB4R IL3 LY96 HGF CD63 CXCR3 HCAR2
CXCL9 FCGR2A ANXA1 B2M FURIN PRTN3 FASLG CDH17 TIMP3 CDKN1A MAP3K5 TGFBR1 HAMP CD9 PRKCA A2M DGAT1 TFEB CHI3L1 PAPPA MLKL SQSTM1 IL7 IL15 IL6R
DNTT FGF13 HSPB1 ADM NOTCH1 HBEGF CAMP MFN2 HSPG2 KIT CEBPB PHACTR1 MLXIPL FABP3 CD19 RIPK1 IGF1R CEBPA ATF3 ESAM DCN F10 ALPL CCL20 APLNR
PTPN1 ACOX1 SPHK1 DNM1L TBX21 ADRB3 IDO1 FCGR1A PLA2G4A GPIHBP1 APOL1 COL3A1 IL37 CMKLR1 CXCL5 GAS6 PDGFA P2RY1 TGFB2 CYP3A4 ITGB1 MSX2 TFAM CCL19 ESM1
PPIA VEGFC DICER1 S1PR2 CCL21 HSPB2 TFRC FFAR3 TLR5 MMEL1 BACE1 TREM1 HDAC3 RIPK3 ULK1 EP300 EPRS1 ATM DUSP1 EIF2AK2 H6PD ITGAL ACACA NR0B2 MAP2K1
TRPV1 CTSL ACLY NR3C1 CTSD FCGR2B MAP1LC3B IRF1 ROCK1 ARRB2 G6PC2 ADRB2 ICAM2 ELAVL1 CXCL11 SOCS1 MAPT PINK1 NT5E PARP1 NPC1 PTK2 CLDN5 SOAT2 MYLIP
AIF1 LRP6 VCL TTR LYVE1 PROM1 FFAR4 HMGCS1 F11R KLF5 ALDH2 SP1 GJA5 SP7 NCF4 NOD2 LMNA DGAT2 SPI1 NFE2 THY1 DLL4 HAVCR1 PTGIS VCAN
G6PC3 GATA4 SMPD1 RELB RYR2 FGF1 WRN TAC1 SDC1 ACSL1 CTSK TCF21 CCL7 CUTC S1PR3 TNFSF12 AGTR2 NOTCH3 CALR CD274 COL18A1 G6PD AMY2A LTA TARDBP
CYP1A1 ITGA2 BLVRA TNFRSF1B SLC2A2 ATP12A IL9 ATP4A LTF VASP HPX MFGE8 PSMA7 EPAS1 HNF4A SOST PPARGC1B CYP8B1 C5AR1 AOC3 SPARC ACHE CYP2C19 ACAN ATF4
TNFSF13B S100B PRKCB TGFBR2 FTO PSRC1 SIRT2 PKM BMPR2 JAK1 CLEC7A CDH1 COL1A2 MME ANGPTL8 MAPK13 MAPK11 STK11 AGO2 AKT2 PYY CCL17 PTGES CEL PSEN1
LRP8 CDH13 P2RY2 HMOX2 C1QTNF9 GIP HPRT1 HDAC1 LMNB1 PROCR FOXO4 BSG UCP3 CD81 MMP10 F8 HMGA1 SPTLC2 ENPP2 CDK2 GPER1 IGFBP3 ARRB1 CFH CTLA4
SMAD7 MAPK9 CYP2C9 RNF213 PRF1 TXN2 IGF2 MAPK12 SDHC NTN1 ENTPD1 KCNA3 CD69 ERVW-1 ETS1 GZMB CFD ALDH7A1 OXCT1 PDK4 RAC2 ANGPTL2 TLR8 GLRX SCAP
ECE1 LTA4H NOX3 STAB2 CD38 CD74 AMY1B MYH6 SPTLC3 SPTLC1 TCF7L2 IRAK4 CGAS ADAMTS4 NFATC1 POSTN GCK NR1D1 CHIT1 NOXA1 IL33R PNPLA3 DROSHA ABCC6 PIEZO1
LBP NOD1 TIRAP SLCO6A1 IRF7 BMP7 SIRPA PFKFB3 TNFSF10 HNF1A ERV3-1 FADS1 ANXA8 BCHE TLN1 SMAD4 ERVFRD-1 CP RXRA SERPINF2 JAG1 IRF5 CD1D PTK2B INSIG1
PLAUR ZMPSTE24 CCL8 WNT5A APOD MPST LYN MAOA SIRT7 FYN AMY2B PXN SERPINF1 NPPC TRPV4 FABP5 KITLG TSPO NEK7 SLC5A1 SMPD2 ERBB2 ARNT PLA2G2D ADAMTS13
TIE1 HDAC2 ENPP1 BNIP3 MSTN CXCR1 GCLC CD276 ITPR1 DKK1 TGFB3 KLB IAPP IKBKG SERPIND1 FLT4 GNAQ CCRL2 CYP2E1 HPGDS STAT5A LAMP1 AVP CD209 PANX1
CCR3 PLPP3 CH25H ABCG4 CD55 MFN1 COL4A1 NKRF IL7R GSDMA CD83 SDC4 IRF8 GPR132 LRP2 HSP90B1 OSM FADS2 POTEF MT1E VEGFB PRDM16 ACSL4 SPHK2 ITPR3
GATA3 GCLM GFAP APOBEC1 PTGIR CYP7B1 TERT KAT2B NCEH1 ADRB1 NOXO1 IDO2 PDGFRA TRIB1 PTGER4 ADAMTS3 BCL2L11 IL17F SHC1 CSN3 KCNN4 S100A4 STAT5B FIS1 CXCR6
CISH CCL22 NTRK1 MAP1A PPP1R3A NLRP6 ACOX3 TIMP4 PPP1R12A MAOB HDAC4 MBL2 CCNL2 FABP2 FDFT1 CELSR2 TRPC6 FAS ABCB11 F11 ENHO ALOX12 S1PR1 MCAM HSPA1B
MEFV TXNRD1 MMUT PTPN11 VDAC1 P2RX7 TRPC3 ANXA2 TBXA2R CDH2 CEBPD SNAI1 CXCL13 ORM1 MEF2C CPB2 GSTM1 MTR LRP5 CANX H2BC21 CDKN1B RAG1 TMC6 C4A
IL1R2 TRPC1 FGA CYP17A1 SOX9 EZH2 PLEK SAA4 NRP1 PRDX1 TNFSF4 CDK4 PTGDS EIF2S1 SLC2A9 TNFAIP3 C3AR1 LPCAT3 TSG101 GC APOC4 PRL DNMT3B TIMD4 IL11
CCL18 CAMKK2 ROCK2 PLA2G1B ATG16L1 GGT1 ILK SQLE CTRL H4C6 PDGFD PDCD4 CD5L S100A8 VEGFD H4C7 FADD CYP19A1 MAP3K7 NCOR1 PRKCZ CTRB1 TBK1 TLN2 S100A9
TBL1X SGK1 IGFBP1 FABP1 TUG1 HMGCS2 FLNA ATG12 AMBP CD59 CTRB2 GCH1 TGFA MEF2A MDM2 PDE4D EDN3 LCK FGB CASR ITIH4 FGFR1 STAB1 AXL NR4A3
FPR1 INSIG2 CLEC1B ACP5 AR FTH1 HADHB BCL6 CCR6 CAPN1 ORM2 TBXAS1 HAS2 GDF2 APAF1 IL1RAP CRH SMPD3 SCARF1 CROT HSPA8 PLEK2 TYROBP LAMP2 MAP2K3
OXT CACNA1C STIM1 ECE2 TTN ADAMTS5 GRB2 LPAR1 RAPGEF3 IL17RA COL4A2 LPIN1 SERPINA3 EFNB2 CASP5 RPTOR CPN1 TAGLN3 LTBR MC4R NCAM1 FFAR1 IRF4 SH2B3 CYP1A2
CCN1 PTAFR CYP27B1 ITGA4 CCNA2 PI3 PES1 TMPRSS2 PPIF TAGLN2 OGA PLCG2 KCNQ1 PDGFC COMP IL19 PRKCD MGLL GUCY1A1 KAT2A PDZK1 IDE ADORA2A DHCR24 TRPA1
SIGLEC1 GGTLC3 PRKN TNFRSF10B CFL1 APCS GPR32 ALOX15B TBP CLDN1 EGLN1 NR1H2 ITGAV KDM6B RABIF RAC1 LTB4R2 PDE4A POU5F1 FOLR2 NPR1 SPRED1 PIK3C2A SORL1 SERPING1
LMF1 CRYZ ITGAE WNT3A IFNA2 MCL1 JCAD NFKB2 ABCG2 BIRC5 BRD4 NRF1 IBSP HLA-DRB1 ITGA5 SRA1 NPR3 PTGER3 THBS2 SELENOP ABCA7 PDE3A NLRP12 SIRT4 CFL2
GATA2 NPC2 SST GRK2 TNFRSF9 HBA2 CD27 TH CYP2J2 ABL1 KCNH2 XPO5 SULT1A3 HSD11B2 CCL13 CYP11B2 CLOCK ATP2A2 CDK5 ALPI PSEN2 ASXL1 ENTPD8 ACKR1 CEACAM8
ACO2 CXCL3 GATA6 CPT2 TRAF3 NR4A2 MAP2K5 CIDEA IL6ST MRTFA DGCR8 SIRT5 AGRP CLDN7 PCK1 CDKN3 PER2 E2F1 MAP1S APOF NFKBIB MYB HDAC6 SMAD6 HBA1
CUL3 PRDX2 LTC4S XCR1 YY1 USF1 TCHP C1QA JAM3 HSH2D RASA1 CES1 GLO1 CYP1B1 MFF RPS6KB2 SULT1A4 SLC10A2 IL16 ICOS TM6SF2 C4B CIDEC SLC27A1 NFAT5
CHIA IL2RA RAPGEF4 LUM DDOST SLC9A1 TNFRSF10A IL18BP GUSB THBS4 AOC2 AASDH MAVS IL18R1 TNFRSF13C KLF15 THPO NAXE DFFA RHO C1QTNF3 NPHS1 CXCR5 IL32 SESN2
PLCG1 ATP6AP2 LIF CCNA1 RICTOR ACKR3 P2RY6 GRN RPS6KA1 TNFRSF4 ACO1 TRADD TNFRSF12A AWAT1 MON2 DDR1 MYLK FCER1G GSN MAPKAPK2 MSN SFRP5 ACAT1 FBLN5 GABARAPL1
SERPINB2 GP9 MAP1B VAV1 COX4I1 PDCD1 GYPA OGG1 C1QTNF1 SCN5A ESRRA IGFBP5 ACVRL1 RYR1 ABCB1 IL4R SLC22A12 CFTR BHMT H2AC20 CFB TGM2 PARK7 XIAP MIA3
IRAK3 SOX2 PCK2 SLC2A3 HSD11B1 FGF19 H2AC18 YAP1 CYP46A1 ACKR2 ACADM KCNA5 METTL3 TNFAIP6 BTK ZEB1 IFNA17 NEXN IL38 F13A1 CDK1 PLIN3 IKBKE SLCO1B1 ADAMTS1
CLEC4E TRPM7 SGMS2 C1S CASP4 DHFR PCSK1 HABP2 RORA CTSC CASP7 CCNB1 AZU1 PIWIL1 PTPN22 CCL24 BNIP3L HDAC5 MCU MX1 CAMK4 CRY1 PIWIL4 PCSK5 UTS2R
FUNDC1 RPLP0 MYL9 UGT1A1 SDHB CCL1 STAT4 RAB5A POLDIP2 KPNA4 PRKAA1 GGCX SUMO1 CS CNR1 IGFBP2 ZFP36 SNAI2 FST EDN2 UGT1A6 PPP3R1 SVEP1 CFLAR LDHA
DLK1 TYR SLC40A1 TSC2 RHOB CPT1B ADA LMNB2 SHH MED20 CARD8 ADAM15 GDNF CREBBP B3GAT1 ICAM3 GNA12 AKT3 PFN1 RBPJ S1PR5 TYRO3 APEX1 PLIN5 ENTPD3
CYSLTR1 TRAF2 NR2F2 SMARCA4 SRXN1 PDE3B FBLN1 OSBP GABARAPL2 GPR119 ANPEP FGFR4 TPM1 MBTPS1 CD1C GLS PTS COMT IGFBP7 IL10RA FDPS C1QTNF12 FSTL1 ELOVL6 KLKB1
MYL2 FBXO32 PCSK6 PRKD1 FABP6 BCR ADTRP IFNAR1 HSPB6 RUNX1 MYOD1 PRDX3 SCIN KLF6 GNRH1 GSDME WNT1 PDPN HRAS PEMT KRAS CAMK2G CAV3 KLF14 GOLPH3
SETD7 SPN BDKRB2 TRIB3 ERO1A BMP1 DLL1 GPAM UGT1A8 GLS2 UGT1A10 PRKAA2 ATG13 UGT1A4 MYH7 KCNJ2 EZR NFATC3 TOMM40 LGALS4 POU2F3 IFI16 TRAF1 IDH2 TDO2
UNC5B AGXT2 UGT1A7 NTRK2 HFE RBFOX3 RGS16 AREG ARF3 LGMN TYK2 SORD F9 CD93 ADD1 RAG2 TSLP MAFB SLC7A11 ENO1 KLRK1 FTL KIF6 SEMA3E ELOVL5
ALPG GPR18 P4HB SLC11A2 ALPP MBP ATG3 TWIST1 DHCR7 GDF11 IFIH1 DIO2 MMP24 COL8A1 CDK6 ABHD5 RORC ATP7A C1R TYRP1 AHRR CYP24A1 CTF1 FAAH EIF4EBP1
MAP4K4 DUSP12 TXNRD2 P2RY13 GSTP1 DNASE1 RAP2B IFNA21 HK2 ACAA2 IFNA4 IFNA13 NFIA PRDX4 P2RX1 NOTCH2 KCNJ11 INPP5D CD5 KCNN3 S1PR4 CREB3L3 NELFCD NAIP MAP2K4
ACSL3 APPL1 BCL2A1 C1QB IFNA5 IFNA14 RHEB OGN GNA13 HDLBP IFNA6 S100A1 DHFR2 FGG IFNA8 CAVIN1 BRCA1 IFNA7 DLG4 TET1 IFNA10 IFNA16 BPIFB4 CCL25 AHCY
VKORC1 TAB2 ASAH1 MSMO1 HSPA1A HMGA2 STAT2 ZFHX3 CYP2D6 JAK3 BMP6 RDX HEY2 MARCO ARMS2 ATG14 CD46 CD3E FLT3 TOMM20 CARHSP1 METTL14 PCSK7 SLC27A4 NRG4
SEMA3A CCR9 GADD45A NRIP1 NEU1 ACOD1 IRAK2 STAR NEFL HAVCR2 CAPN2 LPAR2 GCKR PLXND1 CYP2B6 CXCL6 ISG15 MET MAP1LC3A ELOVL3 HBB H2AX MYL12B CD33 ACTA1
PNMA3 GATA1 RIPK2 ACADL ID3 ADGRE1 DIABLO ACAT2 CD200 PRKDC TNFSF15 CAV2 ATF2 VAMP8 C1QL3 BMP2K PITX2 CCT4 CFP IL23R TERF1 HTT SLAMF1 LAP3 CTCF
DNAJB1 TTPA GHSR WDR12 PIK3R1 GPR55 IDH1 MYLK3 AS3MT FLNB KHK HEY1 TLR10 FOSB VIM PPM1D ZC3HC1 DDR2 GNB3 MATK DEGS1 CCN3 NFATC2 TRAF5 RPL13A
NR1I3 LTB GDPD1 TERF2 MMP16 EPHB4 MECP2 FMOD ACSS2 DEFB4A HCRT ASGR1 DIAPH1 TBC1D4 NES CALCR PGK1 PAEP CCL23 FUT4 SUV39H1 JUND SELENOS P4HA2 TNFRSF18
GPC1 SERPINA4 GSK3A TRPC4 ADGRB1 HIF3A P4HA1 SOX18 NOTCH4 ALDH18A1 IL34 PTGER1 EGFL7 BDKRB1 ZC3H12A NPR2 UMOD ID1 CYP2C8 LMOD1 CSK ORAI1 IGFBP4 FAP APELA
GJC1 BPI EGLN3 CYP4F2 SUCNR1 TCF4 SRY MEOX2 ACACB CASP2 PTGDR EFNA1 FLT3LG GDPD3 SAG AQP7 LRTOMT ODC1 RGS5 BIRC2 PTPRB GIPR BSCL2 KCNMA1 SLC8A1
LAG3 IFNGR1 RARA COL2A1 CLEC10A NRG1 CA2 SAA2-SAA4 BCAR1 IFIT3 MDK SLC2A5 MMP28 TRPC5 HLA-B ABCB4 MAP2K6 CIITA GPNMB CPT1C ARHGDIA MMP15 GK EVPL CD24
NANOG LPAR3 NUBP2 CERS6 RBL2 CCN4 TNFSF9 GHR PROX1 FBL NR5A2 TG KLF3 PHGDH SLC27A2 TNFSF14 SMAD5 TTC39B TLCD3B IGF2R MSRA ARHGEF26 CYSLTR2 LOC102723996 GZMA
CAMK2D RNASE1 MVK YBX1 PSMD5 EHMT2 ABCB5 SERPINH1 CNR2 EGR2 CAST SGMS1 NKX2-5 TNFRSF25 PADI2 ACVR1 CALD1 BCL3 TNFRSF13B XRCC6 C5AR2 CTNND1 ADAMTS9 KDM1A MYF5
NINJ1 RAB11A TJP2 CRY2 NOS1AP KCNJ8 RAB27A PRDX6 CYP4A11 PRKCE RB1CC1 EPHA1 IL23A UCMA PGR TRIM21 F5 ACSL5 GK2 OPA1 IFIT1 PGLYRP1 NOG LOXL2 PICALM
FOXC2 CALCRL MYH10 VAMP3 DYNLRB2 PROS1 ENTPD2 ZPR1 HDAC11 FCN1 AXIN1 GPR135 MOXD1 IL17C RGS1 PYGL ANK1 MMP25 ARF6 TBX5 RELN LPGAT1 SLC35A2 ENO2 PRKD2
CD14 SLC6A4 SLC9A3 ATP2B1 SFTPD CXCL14 BMP10 CTSA TRPM2 HARS2 HPSE PIK3R2 NLRP2 S100A7 MYBPC3 GLUL PLD2 TMSB4X MAS1L SCD5 NPHS2 FUS GSTO1 PLA2G3 MT2A
FOXA2 PRKD3 CAP1 CYP51A1 IL25 P2RX4 PYGB MAP3K1 SLC3A2 CCR8 ANG EIF5B GSTA4 ADAM9 DAB2IP CD1B IL24 PDCD1LG2 FLNC CCND2 CERS1 FCN2 NUCLEOLIN FOSL1 NFATC4
HNRNPC GALNT2 CTTN PRMT1 P2RY4 CERT1 KLK3 CREG1 EEA1 DEFB1 HSPA9 NTSR1 TAB1 P2RY11 PIAS1 LYZ AMH HCLS1 CNTF DMD DES ABCC8 ERBB4 MTAP HAND2
CD200R1 HCK BUD13 ANGPTL1 CORIN TFPI2 HRH1 MLYCD FOXO6 FAT1 MFAP4 RARS1 GLI1 CHEK2 ETS2 NEIL2 LPAR5 SLC51A SLC10A1 SLC30A8 METRNL REG3G ADAR SEMA4D AEBP1
CD300C ICOSLG HTR2A LPAR4 HYOU1 STAP2 SLC38A5 HSPE1 EIF4E LGALS3BP DOCK4 KRT18 RGN SEMA7A CHAT C1QC MMP17 EFNA3 PRKAB1 PTN MRTFB HOXA5 GSTA1 FOXM1 TPH1
EPHA2 PPAN-P2RY11 BRAF SLC25A19 TRIM63 SOCS2 PLA2G5 SERPINB1 PDX1 MOG AGRN CUBN NEU4 ETV2 DHX58 NFIL3 GDF1 MYH9 GPR146 RSAD2 CASP6 CERK BRD2 ABCC1 RAF1
CUL5 NID1 IL36RN FGR GTPBP1 NINJ2 ANXA6 SERPINE2 PCYOX1 RNH1 CD48 AZGP1 PDPK1 AQP2 GFPT2 TGFBR3 GRIN2B PDLIM5 BTRC LEF1 CERS2 CSN2 GSDMC ADAM12 WNT4
ABCA13 COL5A1 OPTN CTSV EEF2 SLC22A8 GGPS1 GSTM2 KLF10 ITGAD CHKA CCL15 NLRP7 ECHS1 ZAP70 OSBPL9 HNF1B H1-0 TPI1 NEIL1 C1QBP JMJD6 ACKR4 CDKAL1 PDE1C
IGF2BP2 YWHAZ LRPAP1 TGFBI DDIT4 PFKM GH1 EFEMP2 C5 ZHX2 DNM2 MCAT CYP2C18 NNMT EGLN2 WAS NTS B3GAT2 SNAP23 MTNR1B VIP BCL2L2 RHAG AGPAT2 PLIN4
HTRA1 RCAN1 TCF15 UGCG ADK NGFR LGALS9 CSH1 KLK1 ITK ADORA1 CREM PYGM TOLLIP TSPAN2 BCO1 NBEAL1 ENPEP ALKBH5 FOLR3 GLA BMPER CD2 DKK2 ARHGEF1
EIF2AK4 FKBP5 EREG HLA-C TET3 CSH2 CYP2R1 NFKBIE FRZB OXTR CLEC3B PRCP SP6 CMIP SP3 TRAF3IP2 ACSL6 GPR35 MIEF2 SLC16A1 ZEB2 IRF9 CA1 JAG2 FOLR1
